Organism: Arabidopsis thaliana
Source: Gene Ontology annotations
Aspect: biological process
Evidence codes: IDA direct assay; IEA electronic annotation; IEP expression pattern; IMP mutant phenotype; IPI physical interaction

Genes annotated directly (22):
- ALA3 (aminophospholipid ATPase 3): involved in, IMP PMID:28434950
- AT2G17740 (Cysteine/Histidine-rich C1 domain family protein): involved in, IEP PMID:16678099
- EXO70B2 (exocyst subunit exo70 family protein B2): involved in, IMP PMID:23170036
- IOS1 (Leucine-rich repeat protein kinase family protein): involved in, IMP PMID:27317676
- PHOS34 (Adenine nucleotide alpha hydrolases-like superfamily protein): acts upstream of or within, IDA PMID:18785823 | involved in, IEA
- RLP42 (receptor like protein 42): involved in, IMP PMID:24259685
- PEN3: involved in, IEP PMID:23836668; IDA PMID:28434950
- LOV1: acts upstream of or within, IEP PMID:17804803 | involved in, IEA
- LOH2 (LAG1 homologue 2): acts upstream of or within, IMP PMID:18725200
- PXMT1 (S-adenosyl-L-methionine-dependent methyltransferases superfamily protein): involved in, IEP PMID:21602291
- KTI1 (kunitz trypsin inhibitor 1): involved in, IEP PMID:19825555
- SAG20 (senescence associated gene 20): involved in, IEP PMID:12857840
- PHOS32 (Adenine nucleotide alpha hydrolases-like superfamily protein): acts upstream of or within, IDA PMID:18785823 | involved in, IEA
- AT5G21280 (hydroxyproline-rich glycoprotein family protein): involved in, IMP PMID:22710144
- ATCES1 (Alkaline phytoceramidase (aPHC)): involved in, IMP PMID:25619405
- RLP23 (receptor like protein 23): involved in, IMP PMID:27251392
- AT5G47860 (Gut esterase (DUF1350)): involved in, IPI with UniProtKB:L8WQP7 PMID:40671680
- RLP30 (receptor like protein 30): involved in, IEP PMID:24104566
- RING1 (RING/U-box superfamily protein): involved in, IEP PMID:18643987
- FAMT (farnesoic acid carboxyl-O-methyltransferase): involved in, IEP PMID:16165084
- AT1G11360 (Adenine nucleotide alpha hydrolases-like superfamily protein): involved in, IEA
- RIPK (Protein kinase superfamily protein): involved in, IMP PMID:39488762

Further genes annotated to more specific terms (2):
- AT4G17720 (RNA-binding (RRM/RBD/RNP motifs) family protein)
- CERK1 (chitin elicitor receptor kinase 1)

GO term: response to molecule of fungal origin
Any process that results in a change in state or activity of an organism (in terms of movement, secretion, enzyme production, gene expression, etc.) as a result of a stimulus by molecules of fungal origin such as chito-octamer oligosaccharide.
Identifier: GO:0002238
Synonyms: response to fungus associated molecule
Parent terms: is a response to external biotic stimulus; part of response to fungus
Child terms with annotated genes: detection of molecule of fungal origin (4); cellular response to molecule of fungal origin (1)
